Organism: Homo sapiens
Source: miEAA, GO Annotations indirect mature

microRNAs (45):
- hsa-miR-570-3p
- hsa-miR-6805-5p
- hsa-miR-744-5p
- hsa-miR-4688
- hsa-miR-7106-5p
- hsa-miR-4441
- hsa-miR-451a
- hsa-miR-6754-5p
- hsa-miR-4756-5p
- hsa-miR-1252-5p
- hsa-miR-192-5p
- hsa-miR-766-5p
- hsa-miR-3200-5p
- hsa-miR-423-5p
- hsa-miR-1207-5p
- hsa-miR-215-5p
- hsa-miR-3148
- hsa-miR-6721-5p
- hsa-miR-6743-5p
- hsa-miR-4697-5p
- hsa-miR-4488
- hsa-miR-199a-5p
- hsa-miR-8068
- hsa-miR-199b-5p
- hsa-miR-1237-5p
- hsa-miR-6775-5p
- hsa-miR-146b-5p
- hsa-miR-1321
- hsa-miR-7114-3p
- hsa-miR-6729-5p
- hsa-miR-4270
- hsa-miR-1180-5p
- hsa-miR-100-3p
- hsa-miR-200c-3p
- hsa-miR-21-5p
- hsa-miR-4763-3p
- hsa-miR-2277-5p
- hsa-miR-23a-3p
- hsa-miR-3184-5p
- hsa-miR-4649-5p
- hsa-miR-93-5p
- hsa-miR-4739
- hsa-miR-345-5p
- hsa-miR-486-3p
- hsa-miR-5090

microRNA set: pronephros development (GO:0048793)
